# FMN1

Organism: Homo sapiens
Source: miEAA, miRTarBase mature

microRNAs (32):
- hsa-miR-122-5p
- hsa-miR-1236-3p
- hsa-miR-1307-3p
- hsa-miR-136-3p
- hsa-miR-143-5p
- hsa-miR-219b-3p
- hsa-miR-25-3p
- hsa-miR-3135b
- hsa-miR-32-5p
- hsa-miR-340-5p
- hsa-miR-3606-3p
- hsa-miR-363-3p
- hsa-miR-3652
- hsa-miR-367-3p
- hsa-miR-3907
- hsa-miR-432-5p
- hsa-miR-4430
- hsa-miR-4638-5p
- hsa-miR-4768-5p
- hsa-miR-493-3p
- hsa-miR-504-3p
- hsa-miR-513a-3p
- hsa-miR-513c-3p
- hsa-miR-5698
- hsa-miR-6499-3p
- hsa-miR-6504-3p
- hsa-miR-6515-3p
- hsa-miR-6777-3p
- hsa-miR-6833-3p
- hsa-miR-6873-3p
- hsa-miR-92a-3p
- hsa-miR-92b-3p
